# ULK1 human kinase ARCHS4 coexpression

Organism: Homo sapiens
Source: Enrichr library ARCHS4 Kinases Coexp
Set type: genes whose expression correlates most with the named gene across public RNA-seq samples
Resource: http://amp.pharm.mssm.edu/archs4

Genes (299):
ARFGAP1, FASTK, USF2, YPEL3, PXN, EHBP1L1, WDTC1, MED25, ZNF710, RNF44, PBX2, KMT2B, SH3GLB2, TFE3, GNB2, TNK2, RP11-1212A22.1, PPP1R9B, TSC22D4, TYK2, LMF2, EPN1, ZC3H7B, TSC2, ITPK1,
DENND4B, PGGHG, INO80E, WIZ, RP11-206L10.2, FHIP2B, PLXNB2, MARK2, FKBP8, NUMA1, KLC2, ANAPC2, MAN2A2, DNAJB2, NADK, ZNF865, AMPD2, SETD1A, WBP2, TMEM250, CPSF1, HDAC10, PRKCSH, DGKQ, RAB43,
MAML1, SUPT6H, DUS1L, SLC12A9, CHERP, MXD4, AKT1S1, STAT6, SGSM2, PLCG1, NACC1, ANKRD52, KDM6B, CSNK1D, ATN1, INF2, SNRNP70, ZMIZ2, BTBD2, RAI1, TRIM8, NPEPL1, TOM1L2, PITPNM1, ZNF512B,
SIN3B, TGFB1, NELFB, PPP1R12C, ERF, XPO6, AKT1, PIEZO1, GTPBP6, EFHD2, STK40, ADAM8, CELSR2, SCYL1, FAM53B, U2AF2, SBNO2, TAOK2, PTPN23, ATP13A1, MINK1, GRINA, INTS1, MAP3K3, PPP6R1,
CHD3, SF1, MYO1F, PRKACA, FZR1, NBEAL2, GNAI2, PLEKHG3, CAPN15, KLF13, IRF2BP1, ARHGEF1, TBC1D9B, FBRSL1, DHX34, TAF1C, SREBF1, UBXN6, CLASRP, CSK, SLC2A4RG, MLLT6, PKD1, DVL1, CTDSP1,
DVL3, SSH3, MLLT1, MMP25, GSK3A, MAP7D1, CSNK1G2, PACS1, CEP170B, LENG8, FBXL19, MED15, ZNF592, CTDNEP1, ZDHHC18, ZER1, PRR12, WASH2P, HDAC7, PRRC2B, MAP2K2, NDOR1, NEURL4, FMNL1, DNM2,
RP11-958N24.1, TLE5, DNAJC5, ACIN1, SH2B1, CLPTM1, KIFC2, MAPK8IP3, RXRA, SF3A2, ZNF316, RFNG, NCOR2, ARAP1, GAK, ARRB2, PLPPR2, MOGS, CABIN1, RHOT2, KDM4B, PTOV1, RAB11FIP3, IQSEC1, STRN4,
WDR81, UBALD1, EML3, RABL6, INPPL1, LRCH4, MAN2C1, LDB1, CTDSP2, KLF16, MKNK2, SRRM2, FAM193B, MAP3K11, SEC16A, CPSF7, DYSF, SLC45A4, PPP6R2, RALGDS, ARHGAP27, IMPDH1, CLUH, DCAF15, MGRN1,
ABHD17A, CARM1, SCAF1, PHC2, DGKZ, PRRC2A, UPF1, ZYX, SETD1B, CNOT3, TBKBP1, ZSWIM8, RAB35, FBRS, RARA, ENGASE, ZDHHC8, KDM5C, ABCA7, ATG2A, BCL9L, TEPSIN, PLEKHM2, MAFK, ATXN7L3,
ARHGEF11, CIZ1, XAB2, PCNX3, TMEM259, MEF2D, SKI, CAMTA2, PNPLA6, LRP10, NUCB1, PIP5K1C, TMEM94, USP19, ZNF598, GAA, KMT2D, MAP2K7, TRAF7, CENPB, GRK6, NFAM1, GIT1, OGFR, GRK2,
FOXO4, REXO1, TUBGCP6, GMIP, RGL2, ATXN2L, ZFAND3, AXIN1, RNPEPL1, MAPKAPK2, AKAP8L, ATG16L2, MTA1, RUSF1, VSIR, SCRIB, PKD1P1, ZBTB7B, FURIN, MAZ, MBD6, SYMPK, NACC2, SEPTIN9, ABTB1,
BAZ2A, RPS6KA4, TNRC18, SH3BP5L, BAG6, SBF1, ARHGDIA, PKN1, R3HDM4, VASP, CLCN7, SRCAP, GIGYF1, PREX1, AP5B1, RTEL1-TNFRSF6B, ACAP3, SUN2, TRAPPC14, MBOAT7, STK11, FAM157A, TCIRG1, HDAC5
